Organism: Homo sapiens
Source: Enrichr library Rummagene transcription factors
Set type: gene sets mined from supplementary tables of open-access papers
Resource: https://rummagene.com/

Genes (583):
AAAS, AAMP, ABCA1, ABCC10, ABI1, ACAD10, ACIN1, ACTN4, ACTR5, ADAMTS7, ADCY5, ADCY6, ADGRB1, ADGRB2, ADGRL1, ADGRL2, ADORA1, AFTPH, AGAP2, AGRN, AHDC1, AK3, ALDH3A2, ALDH3B1, ALKBH8,
ANAPC13, ANKRD13D, ANXA11, AP1AR, AP1B1, AP1G1, AP2B1, APBB1, APLP2, ARFGEF2, ARFIP1, ARHGAP12, ARHGAP17, ARHGEF10L, ARHGEF2, ARID1A, ARID5A, ARMC3, ARMCX2, ARMCX3, ASAP1, ATAT1, ATG2B, ATP6V1E2, ATP8B2,
ATPSCKMT, ATXN1, AURKAIP1, AXIN1, AXIN2, BAG6, BCAN, BCHE, BCL2L1, BEX3, BLTP1, BMP2K, BOD1L1, BOLA3, BRCA1, BRD2, BRSK2, CA14, CACNG7, CAD, CADM2, CAMTA1, CARD19, CARMIL1, CASK,
CBARP, CCDC136, CCDC181, CCDC59, CCNH, CCNYL1, CCNYL2, CCNYL3, CDKAL1, CDKN2AIP, CENPX, CEP170, CEP76, CEP89, CERS6, CFAP276, CGGBP1, CGRRF1, CHD3, CHD7, CHID1, CHMP2A, CHORDC1, CHST15, CHTOP,
CIAO2A, CIT, CLTC, CMC1, CMC2, CNBP, CNEP1R1, CNKSR2, CNOT4, COBLL1, COL26A1, COLGALT2, COX20, CPEB3, CPSF7, CPT1C, CPTP, CRACD, CRACDL, CREM, CSMD1, CTBP1, CTC1, CTDSP1, CTNND2,
CTNS, CUTA, CWC25, DCAF1, DCAKD, DCTN1, DDX39A, DDX42, DGKA, DGLUCY, DGUOK, DHDH, DHX34, DMD, DMPK, DNAI1, DNAJC22, DNM2, DOCK4, DOCK6, DOK1, DPF2, DPH3, DPH3P1, DPH7,
DPP3, DPP7, DST, DTYMK, DUSP12, EAF1, ECHDC1, EHMT2, EIF2AK3, ELF2, ELMO2, EML6, ENDOG, ENKUR, EPN1, ETFDH, EXOC1, EXOC6, EXOC6B, EXOC7, EXOSC2, EXTL2, EZH2, FAAP100, FAM111A,
FAM135A, FAM76B, FANCA, FASTKD4, FAT3, FBXL19, FCSK, FEZ2, FGFR3, FHOD3, FKBP8, FKTN, FLII, FLNA, FLNC, FMNL2, FMNL3, FRY, FRYL, FSD1L, FUBP1, GAA, GALE, GANC, GATAD1,
GIPC1, GIT1, GKAP1, GLCCI1, GLIS3, GMPR2, GNAO1, GOLGA4, GPM6B, GRAMD1A, H2AC4, H2AC8, HARBI1, HCFC1, HDAC4, HDAC5, HDAC7, HEATR5B, HFM1, HIP1R, HLTF, HMGB2, HMGB3, HMGCL, HMGXB4,
HNRNPAB, HNRNPD, HNRNPLL, HNRNPU, HPS1, HRAS, HS6ST2, HSD17B14, HSD17B7, HYOU1, IDNK, IFI27, IFI27L1, IFI27L2, IFT46, IFTAP, IGDCC4, IGF2BP2, IKBIP, IL17RC, IL1RAP, INTS8, IP6K2, IQCE, IRF2BP2,
KATNBL1, KCNH8, KCNIP3, KCTD17, KIF13B, KIF21A, KIF23, KIRREL1, KMT2C, KTN1, LAMA1, LAMA4, LCAT, LDHA, LIG1, LIN54, LIPE, LMO3, LPIN1, LRP2, LRP8, LRRC23, LRRFIP1, LSAMP, MADD,
MAGOHB, MAP3K6, MAP3K7, MARK4, MAST3, MBD1, MDH1B, MECP2, MED24, MEGF10, METTL21A, MGAT1, MIB2, MIER3, MINK1, MIPEP, MLLT1, MLST8, MMAB, MMD, MOV10, MPPE1, MPRIP, MRPL21, MRPL32,
MRPL42, MRPL43, MRPL52, MRPL55, MRRF, MST1, MST1L, MTCH1, MTHFR, MTMR3, MTRR, MTSS2, MXRA7, MYLK, MYO5C, MYO6, MYO9B, NABP1, NAGA, NAV2, NCAPD3, NDRG2, NDUFV3, NEFM, NEO1,
NFKBIL1, NHLRC3, NINL, NKAIN4, NKD2, NKTR, NLGN3, NMT2, NOVA1, NPHP1, NPNT, NR4A1, NRF1, NRXN1, NSFL1C, NSRP1, NT5C, NT5C2, NT5M, NUB1, NYAP1, OCRL, OLFM1, ORC3, ORMDL1,
OS9, OSBPL6, OXR1, P3H2, P3H3, PABIR3, PABPC4, PALS1, PAM, PAPOLA, PATZ1, PBRM1, PCGF5, PCMT1, PDE9A, PDIA4, PDS5B, PDSS1, PELI3, PEX5, PHF20L1, PHKA2, PLCE1, PLEC, PLEKHG5,
PLEKHM2, PLP1, PLXNB2, PLXND1, PODXL, POLE2, POLR2F, PPFIA1, PPFIA2, PPIL6, PPP1R26, PPP2R3C, PPP4R1, PQBP1, PROM1, PRR3, PRRC2C, PSEN1, PTPN13, PTPRD, PTPRF, PTPRS, PTRH2, PUF60, PXN,
RAB9A, RAD23A, RALGPS2, RBCK1, RBM26, RBM33, RBPMS, RELN, RFC5, RFLNA, RFX4, RFX5, RFXANK, RGS5, RGS8, RHBDD2, RHOT2, RMP64, RNF146, RNF24, RNH1, ROBO2, ROMO1, RPL15, RPP38,
RPRD2, RSPRY1, RUBCN, S100PBP, SAMD4B, SARAF, SAXO2, SBF1, SBNO2, SCRIB, SCYL2, SDR39U1, SEMA6D, SEPTIN9, SERBP1, SERP1, SETD5, SH3YL1, SHANK2, SHC4, SHISA5, SHQ1, SIRAL2, SLAIN1, SLC25A14,
SLC25A26, SLC2A6, SLC35G1, SLC39A11, SLC68A1, SMARCA1, SMG6, SMOC1, SNAPIN, SNRNP70, SON, SORBS1, SORCS1, SP8, SPACA9, SPART, SPHK2, SPTAN1, SRGAP2, SRP9, SRRM3, SRRT, SRSF11, SRSF2, SS18,
SSBP3, SSR4, ST3GAL6, STAG2, STAU2, STIM2, STK36, STUM, STXBP1, SULF1, SUOX, SYNE1, SYNGAP1, SYTL4, SZT2, TACC2, TAF1, TAF1L, TANC2, TANK, TBCK, TELO2, TENM2, TENM4, TET3,
THUMPD3, THYN1, TIA1, TIMM8B, TMEM108, TMEM150A, TMEM175, TMEM196, TMEM200A, TMEM260, TMEM41B, TMEM42, TMEM70, TNIK, TNS3, TOP3B, TOX2, TPM1, TPRKB, TPX2, TRAF3IP2, TRAK2, TRPC4AP, TSC22D3, TTC17,
TTC7A, TUBA1C, U2AF1, UBP1, UBTF, UBXN8, UGP2, UNC13A, UPP1, UPRT, USP36, UVSSA, VCAN, VIM, VPS13B, VPS13C, VPS26A, VWCE, WDFY3, WDR53, WDR59, WDR90, WNK1, WNK2, YBEY,
YIPF1, YTHDC2, ZBTB4, ZC3H13, ZFP1, ZFP62, ZMIZ2, ZNF117, ZNF18, ZNF275, ZNF367, ZNF384, ZNF490, ZNF557, ZNF558, ZNF582, ZNF595, ZNF708, ZNF711, ZNF716, ZNF718, ZNF726, ZNF728, ZNF732, ZNF76,
ZNF90, ZNHIT3, ZRANB2, ZSCAN5A, ZSCAN5B, ZSCAN5C, ZSCAN5DP, ZZEF1

Gene list: PMC10055234-media-3.xlsx-ZCCHC17 KD DSGs 637-Unnamed 4 AR
Study: PMC10055234
